Clorgiline
Homo sapiens, DSigDB

Evidence: text mining of abstracts

Genes named with it (2):
- MAOB (monoamine oxidase B): PMID 22948232, 22948232, 23988853, 21456501, 22225569, 22124971
- MAOA (monoamine oxidase A): PMID 23197227, 22948232, 24352604, 22465184, 22106962, 19890267
